# Myosin heavy chains, class VI (MYO6)

Organism: Homo sapiens
Source: HGNC gene groups

Due to a unique addition to the lever arm-positioning region (converter), class VI myosins move in the opposite direction (toward the minus-end of actin filaments) compared to other characterized myosin classes. References: PMID:17956731.

Members (1):
- MYO6 (myosin VI)

Identifier: HGNC group 1101
Parent terms: subgroup of Myosin heavy chains
